# pyridostigmine

Organism: Homo sapiens
Source: DSigDB
Evidence: approved drug, ChEMBL activity

Targets (5):
- CBX1 (chromobox 1): Potency 6.7 nM
- CYP1A2 (cytochrome P450 family 1 subfamily A member 2)
- CYP2C9 (cytochrome P450 family 2 subfamily C member 9)
- CYP2D6 (cytochrome P450 family 2 subfamily D member 6 (gene/pseudogene))
- CYP3A4 (cytochrome P450 family 3 subfamily A member 4)
